GO term: L-tryptophan 2,3-dioxygenase activity
Species: Saccharomyces cerevisiae S288C
Database: Gene Ontology annotations
Description: Catalysis of the reaction: L-tryptophan + O2 = N-formyl-L-kynurenine.
Identifier: GO:0004833
Synonyms: indoleamine-pyrrole 2,3-dioxygenase activity; tryptophan 2,3-dioxygenase activity
Parent terms: is a oxidoreductase activity, acting on single donors with incorporation of molecular oxygen, incorporation of two atoms of oxygen
Aspect: molecular function
Evidence codes: IEA electronic annotation

Genes annotated directly (1):
- BNA2 (dioxygenase BNA2): enables, IEA
